Newcastle disease virus (STRAIN IBA/85): curated Gene Ontology annotations
Source: UniProt-GOA
Evidence codes: ISS sequence or structural similarity

exo-alpha-sialidase activity (molecular function, GO:0004308)
- HN (Hemagglutinin-neuraminidase): enables, ISS

host cell plasma membrane (cellular component, GO:0020002)
- HN: located in, ISS

virion membrane (cellular component, GO:0055036)
- HN: located in, ISS
